Epithelial-myoepithelial carcinoma
Homo sapiens, Enrichr library Rare Diseases GeneRIF ARCHS4 Predictions

Set type: genes associated with a disease
Resource: https://www.ncbi.nlm.nih.gov/gene/about-generif

Genes (200):
CLTC, RARG, GANAB, TEAD2, CDC42BPG, SNRNP200, CTNNA1, PTPA, YAP1, PLCG1, FUS, EPN3, HCFC1, PRPF19, MTA2, TAOK2, RCC2, FKBP10, ZNF664, HNRNPUL2-BSCL2, DDB1, CDH3, BLTP2, CCDC85C, NUMA1,
SNX33, SLC7A1, SUPT6H, PTPRK, PRKCSH, U2AF2, DSP, CLPTM1, TTYH3, RAD23B, GRHL2, NECTIN1, HR, TRIM28, LSR, SLC39A7, PHRF1, EIF3C, GJB3, SERPINH1, VCP, KRT15, SHC1, CARM1, SEC16A,
SND1, CENPB, AP3D1, TMEM132A, GTF3C1, CDC42BPB, PERP, ESRP2, IRS1, INCENP, KDM5C, RAI1, PLXNA1, NOP9, NONO, SPINT1, TRAF7, NFE2L1, ERBB3, ACTN4, DBN1, AKT1, GIPC1, SPINDOC, GATAD2A,
CNOT3, IGSF3, STIP1, MTA1, SENP3, SCRIB, ERF, POLR2A, SEMA3F, SEC61A1, RANGAP1, SEPTIN9, HOXC13, HNRNPUL1, DVL3, BCAR1, DAG1, PES1, TBC1D16, SELENON, COL17A1, PRRC2A, MYBBP1A, MDFI, TRIM29,
STRN4, SMARCD2, NHSL3, AKT1S1, PKP3, UBA1, USP5, GNB2, EIF4G1, ZBTB12, GTF2I, PDIA3, TCF3, ZDHHC5, SDC1, DSC3, AP1S1, HNRNPK, ESR1, PLCB3, PTBP1, GPR107, APH1A, NACC1, CHD4,
CELSR2, EVPL, PROM2, JUP, INTS1, FOXM1, SMARCD1, KHSRP, PLOD3, HMG20B, LAD1, IPO4, PSMD3, MICALL1, LMNB1, EPHB4, CEP170B, BAG6, MOGS, PRPF8, SERINC2, ALDH3B2, BCAM, FKBP4, ANKRD52,
ZC3H7B, PSMD2, PTPRF, PIP5K1A, SSH3, SH3BP4, CCND1, PLXNB2, HNRNPL, NOTCH3, FBXL19, EEF2, EIF3B, NCOR2, RHBDF1, HDGF, AGRN, NDST1, LRRC59, CTB-50L17.10, CNOT12, HDLBP, SACK1H, CCAR2, CAPRIN1,
CTNND1, PRR12, EIF4H, ARHGAP35, HUWE1, DDR1, PRMT1, ADAM15, INPPL1, ILF3, LLGL1, BCL9L, PIK3R2, UBAP2L, KIFC1, SMG5, TRAF4, CAPN1, LMNB2, CDH1, SCAF1, PKM, SF3B4, FADS2, PTK7
